dorsolateral part of Int
Mus musculus, Enrichr library Allen Brain Atlas

Set type: genes expressed above or below the brain average in a brain structure
Resource: http://www.brain-map.org/

Up-regulated or higher (301):
Abca13, Abcb10, Abcc10, Abtb2, Acsl4, ACSM2A, Adap2, Agtr2, Amdhd1, Ankrd22, Ankrd53, Ankrd60, Apoo, Appl2, Arhgap5, Arl13a, Arl9, Asph, Atad2b, Atf1, Atp1a4, Aurkc, B3gnt4, Best1, Birc7,
Bmp8a, Bnipl, Bpifa2, Bpifb2, Btnl9, C10ORF82, C11ORF63, C14ORF159, C14ORF39, C16ORF95, C17ORF97, C19ORF81, C20ORF173, C2ORF73, C3ORF18, C7ORF31, C8ORF82, C9ORF114, C9ORF9, Ca7, Cabyr, Card9, Catsper2, Cavin4, Ccdc14,
Ccdc154, Ccdc158, Ccdc63, Ccin, Ccl20, Cd14, Cd164l2, Cd48, Cdc25a, Cdcp2, Cdh16, Cdk6, Cenpi, Cep350, Ces4a, Cgrrf1, Chd7, Chn2, Chst2, Clec4n, Cnga1, Cnksr1, Cog7, Col13a1, Col18a1,
Ctnnbip1, Cuzd1, Dcst1, Ddt, Ddx60, Dgkk, Dkk1, Dnaaf19, Efcab9, Enpep, Enpp6, Erbb3, Erbin, Esrrb, Esrrg, Etfrf1, Exosc3, F9, Fam110c, Fam120b, Fam161b, Fam3b, Fam91a1, Fbxo40, Fcmr,
Flvcr1, Fshb, Gfer, Gins2, Gja4, Glod5, Gltpd2, Gne, Gpr119, Gpr139, Gpr45, Gprc5c, Grin2c, Gsx2, Gzmk, H2aj, Hacd1, Hdac8, Hdhd3, Hepacam, Hepacam2, Hhatl, Higd1c, Hoxa7, Hoxd8,
Hsd17b1, Hvcn1, Icmt, Ifnb1, Ifngr1, Il10ra, Il17re, Ino80c, Jpt2, Kcna10, Kcne4, Kdm6a, Kif16b, Larp7, Ldaf1, Lgr6, Lhfpl3, LOC101929327, Lrig3, Lrrc18, Lrrcc1, Lrrk1, Lypd5, Mad2l1bp, Marchf3,
Mbnl1, Mboat1, Mcat, Cblif, Mif4gd, Mmp19, Mmp20, Mogs, Mpp7, Mrgprd, Mrm1, Mrpl1, Mrpl33, Msh2, Mzt1, Naa30, Ndufs6, Nemp2, Neurog3, Nhlh1, Nhs, Nipbl, Nkain4, Nkg7, Nkpd1,
Nop10, Noxo1, Nphs1, Nprl3, Nr0b1, Nr0b2, Nsl1, Nt5c, Nudt21, Nup37, Ogdhl, Or1m1, Or2t6, Or4d6, Or51b6, Or8i2, Osr1, Otc, P2ry6, Pals1, Pcdhb11, Pdcd10, Pde12, Pebp4, Peds1,
Pgm3, Pid1, Pigm, Plaat1, Plekhg4, Plekhg6, Pnpla3, Ppig, Prf1, Prkx, Prox2, Prss21, Prss41, Prss56, Ptgfr, Rabl2, Rag1, Rasal3, Pan2, REN, Renbp, Rftn2, Rgs13, Rhbg, Riiad1,
Rilp, Ripk2, Rnaseh2c, Rpusd4, Scarf1, Sec14l3, Serpina5, Serpina9, Serpinb12, Serpini2, Shroom4, Slc16a8, Slc22a5, Slc25a47, Rft1, Slc6a18, Slco5a1, Smc4, Snx5, Sp110, Spata22, Spint4, Sstr1, Steap4, Stk17b,
Stk36, Styk1, Sun3, Taf2, Taf7l, Tcp11x2, Tfeb, Thnsl1, Timm8a1, Tinag, Tmem217, Tmem240, Tmem39b, Tmie, Tmprss12, Tnfrsf18, Tnfsf13b, Top3a, Tpcn1, Treml2, Trim14, Trim17, Trmt2b, Ttf2, Txndc2,
Ube2w, Ubtd1, Unc13d, Upf3b, Vax2, Vps72, Vwc2, Wasf3, Wdr36, Wdr59, Wnt3, Xcr1, Yipf6, Zbtb26, Zbtb37, Zcchc4, Zfp112, Zfp128, Zfp354c, Zfp426, Zfp622, Zfp691, Zfp787, Zic2, ZNF35,
ZNF658

Down-regulated or lower (300):
A4galt, Dcc, Acer3, Acot8, Acp2, Acsm5, Adcy6, Afm, Aldob, Alppl2, Alx4, Ankrd10, Ano2, Anpep, Arhgdia, Arl6, Atg9b, Atp6ap1, B3galnt1, B3GNT1, Bcl3, Bdnf, Bet1, Bik, Bmp10,
Bmp15, Borcs5, Bpifb4, Bspry, C10ORF62, C14ORF119, C1qtnf6, C5ORF30, C6ORF163, Hpca, Cacna1e, Cacna2d1, Cadm1, Cartpt, Cbln2, Ccdc180, Ccne2, Cd69, Cdc14a, Cdc42ep2, Cdh13, Cdkn2c, Cer1, Cftr, Chac2,
Chd1l, Chmp6, Ciao3, Cish, Clcc1, Clec4g, Clrn3, Cnn2, Cntn5, Cntnap2, Col24a1, Col6a2, Col6a6, Commd10, Copz2, Crebzf, Crhbp, Cryz, Csn2, Cxcl2, Cyb561d2, Cyb5d1, Dcaf7, Dcp1b, Ddit4l,
Dhx30, Disp3, Donson, Dph3, Drd5, Eaf2, Ebf2, Ebi3, Ebp, Edn2, Egfl7, Egln3, Egr1, Eif3h, Eif4enif1, Ell3, Etaa1, Eya2, Fancb, Fancl, Farp2, Fblim1, Fbp1, Fbxw11, Fcgr2b,
Fcrl5, Ffar3, Fgf16, FLJ22184, Fmo1, Fosl1, Fosl2, Foxa1, Ftmt, Fxyd7, Gabra2, Gabrg3, Galnt14, Galntl6, Gc, Gch1, Ggcx, Glra3, Gnrh1, Gpc3, Gpr4, Gpr55, Gpx3, Grk4, Grm7,
Haus2, Hbs1l, Herc1, Hgfac, Hnf4g, Hpcal4, Hspa2, Htatip2, Hycc1, Ifrd2, Ift172, Igf1, Igfbp1, Il1r2, Insl6, Irag1, Irf8, Kcnj2, Kif15, Klhdc9, Kpna7, Lcn6, Lep, LGALS9B, Limd1,
Lratd1, Lratd2, Lrrc42, Lrrtm4, Lyzl4, Lzic, Mageb5, Magt1, Mdp1, Med7, Mep1b, Mettl22, Mfap2, Miox, Mkrn1, Mmp7, Mnx1, Mrpl50, Mrps18c, Msl1, Mtmr10, Nadsyn1, Nanog, Nans, Nck2,
Neil1, Nek8, Nfkb2, Noxa1, Npb, Npff, Npr3, Npy1r, Tec, Nt5dc1, Nucb2, Nxph1, Olfm2, Oprm1, Or11h6, Or4k5, Or4m1, OR51T1, Or6f1, Or6n1, Otp, P2ry10, P2ry12, Parvg, Pde1a,
Pdgfd, Phldb2, Pilra, Pla1a, Pla2g6, Plb1, Plekhf2, Plpp2, Polr1g, Rbp4, Ppp6r3, Prkacb, Prnd, Prr3, Prrc2b, Psd, Psmb8, Psmg2, Ptgs1, Ptgs2, Ptpro, Rab17, Rasgrp2, Rcn1, Rcc1l,
Rfc3, Rlbp1, Rnase9, Rnf152, Rnf180, Rpf2, Rps11, Rps21, Rxfp3, Scn3b, Sesn2, Sgce, Sim2, Sinhcaf, Slamf1, Slc23a1, Slc25a34, Slc25a43, Slc25a45, Slc44a3, Lat2, Slf2, Snapc2, Snrpb2, Sorcs3,
Spaca3, Srebf2, Sspn, Stard3nl, STRA13, Stx1a, Susd2, Tapbpl, Tbc1d13, Tceal7, Tent5b, Tfap2c, Tgfb1i1, Tgfbr2, Thsd4, Thumpd1, Timp2, Tinagl1, Tlr9, Tmeff2, Tmem150a, Tmem176a, Tmem239, Tmem45b, Tmem53,
Tmem79, Tmprss11f, Tnfrsf14, Trim27, Trub2, Tsen34, Ttc7, Tut1, Twist2, Twsg1, Uhrf1, Upk3b, Vkorc1, Vps13c, Vps50, Vps54, Vwa5a, Wdr27, Wfdc9, Wsb1, Xrcc2, Zdbf2, Zdhhc11, Zfp667, ZNF804B
